# HDLM2

Organism: Homo sapiens
Source: Harmonizome dataset CCLE Cell Line Gene Mutation Profiles
Set type: cell line
Association: gene-cell line associations by mutation of gene in cell line
Measurement: gene mutation by hybrid capture sequencing

Genes (95):
ACACA, ADAM17, ADAM28, AKAP12, AKAP9, APC, AR, ASPH, AURKC, CACNB2, CDH2, CDK11B, CEP43, CLTCL1, CSMD3, CTBP2, CXCL12, DACH1, DYRK1A, EIF4E, ELL, EP300, EPHA5, EPHA6, EPHB6,
ERBB4, ETV1, FBN2, FLI1, FLNC, FN1, GRIA3, GRIN2A, GUCY2C, HDAC3, HNRNPH1, HORMAD1, HOXC11, IGF1R, ILK, ITGAV, ITPR1, ITPR2, KDM5A, KLK7, LRP1B, MAF, MAML3, MAP3K1, MAP3K14,
MAP3K20, MAP3K5, MCF2, MECOM, MSH3, MYLK, NCAM1, NCOA3, NEK3, NOTCH1, NPR1, NR1H2, OBSCN, OSR1, P2RX7, PAX3, PAXIP1, PDE4DIP, PGR, PIP4K2C, PLK4, PRDM16, PRKDC, PSIP1, PTPRD,
PTPRU, RPS6KA5, RPS6KL1, SLC6A8, SORL1, STAT3, STK31, TAF1L, TEC, TLK1, TMEM123, TNNI3K, TPH1, TRIM33, TRPS1, TTN, UNC13C, VEGFA, VEGFC, WDHD1
